Organism: Homo sapiens
Source: Harmonizome dataset DrugBank Drug Targets
Set type: drug
Association: protein-drug associations by manual literature curation
Measurement: association by literature curation

Genes (24):
ADRA1A, ADRA1B, ADRA1D, ADRA2A, ADRA2B, ADRA2C, CYP2B6, DRD1, DRD2, DRD3, DRD5, HRH1, HRH4, HTR1A, HTR1F, HTR2A, HTR2B, HTR2C, HTR6, HTR7, OPRK1, SLC6A2, SLC6A3, SLC6A4

Set: Mianserin
Link: http://www.drugbank.ca/drugs/DB06148
